microRNA set: JUN kinase kinase kinase activity (GO:0004706)
Species: Homo sapiens
Database: miEAA, GO Annotations indirect mature

microRNAs (221):
hsa-miR-1-3p, hsa-miR-1183, hsa-miR-1206, hsa-miR-1224-3p, hsa-miR-1237-3p, hsa-miR-124-3p, hsa-miR-124-5p, hsa-miR-1245b-5p, hsa-miR-1247-5p, hsa-miR-1248, hsa-miR-125b-2-3p, hsa-miR-125b-5p, hsa-miR-1266-5p, hsa-miR-1277-5p, hsa-miR-1287-5p, hsa-miR-129-5p, hsa-miR-1295a, hsa-miR-1303, hsa-miR-130a-3p, hsa-miR-130b-3p, hsa-miR-130b-5p, hsa-miR-138-5p, hsa-miR-145-5p, hsa-miR-146b-3p, hsa-miR-148a-3p,
hsa-miR-148b-3p, hsa-miR-152-3p, hsa-miR-153-5p, hsa-miR-155-5p, hsa-miR-15a-3p, hsa-miR-17-5p, hsa-miR-181a-5p, hsa-miR-181b-5p, hsa-miR-1825, hsa-miR-186-5p, hsa-miR-188-5p, hsa-miR-190a-3p, hsa-miR-190a-5p, hsa-miR-190b-5p, hsa-miR-1913, hsa-miR-1914-3p, hsa-miR-196a-5p, hsa-miR-199a-5p, hsa-miR-199b-5p, hsa-miR-19a-3p, hsa-miR-19b-3p, hsa-miR-203a-3p, hsa-miR-205-3p, hsa-miR-205-5p, hsa-miR-208a-5p,
hsa-miR-208b-5p, hsa-miR-20a-5p, hsa-miR-210-5p, hsa-miR-216b-3p, hsa-miR-216b-5p, hsa-miR-218-5p, hsa-miR-2276-5p, hsa-miR-24-3p, hsa-miR-2682-3p, hsa-miR-26b-5p, hsa-miR-301a-3p, hsa-miR-301b-3p, hsa-miR-302b-5p, hsa-miR-302c-5p, hsa-miR-302d-5p, hsa-miR-3120-3p, hsa-miR-3124-3p, hsa-miR-3130-3p, hsa-miR-3133, hsa-miR-3142, hsa-miR-3143, hsa-miR-3158-3p, hsa-miR-3173-5p, hsa-miR-3183, hsa-miR-3184-5p,
hsa-miR-32-3p, hsa-miR-324-3p, hsa-miR-335-5p, hsa-miR-339-5p, hsa-miR-34a-5p, hsa-miR-361-5p, hsa-miR-3652, hsa-miR-3666, hsa-miR-3685, hsa-miR-3689d, hsa-miR-369-3p, hsa-miR-371b-3p, hsa-miR-374a-3p, hsa-miR-374c-5p, hsa-miR-375-3p, hsa-miR-377-3p, hsa-miR-384, hsa-miR-3919, hsa-miR-3924, hsa-miR-3925-5p, hsa-miR-3927-3p, hsa-miR-3934-5p, hsa-miR-3935, hsa-miR-3978, hsa-miR-410-3p,
hsa-miR-423-3p, hsa-miR-423-5p, hsa-miR-425-5p, hsa-miR-4289, hsa-miR-4290, hsa-miR-4295, hsa-miR-4430, hsa-miR-4446-3p, hsa-miR-4469, hsa-miR-4490, hsa-miR-4492, hsa-miR-4498, hsa-miR-4517, hsa-miR-4518, hsa-miR-454-3p, hsa-miR-455-5p, hsa-miR-4650-5p, hsa-miR-4693-5p, hsa-miR-4695-3p, hsa-miR-4696, hsa-miR-4720-3p, hsa-miR-4723-3p, hsa-miR-4731-3p, hsa-miR-4742-3p, hsa-miR-4747-3p,
hsa-miR-4749-3p, hsa-miR-4753-3p, hsa-miR-4775, hsa-miR-4793-3p, hsa-miR-4801, hsa-miR-4804-3p, hsa-miR-484, hsa-miR-490-3p, hsa-miR-493-3p, hsa-miR-5001-3p, hsa-miR-5001-5p, hsa-miR-5003-3p, hsa-miR-500a-5p, hsa-miR-5011-5p, hsa-miR-5088-5p, hsa-miR-5094, hsa-miR-515-5p, hsa-miR-5191, hsa-miR-5194, hsa-miR-519e-5p, hsa-miR-543, hsa-miR-544a, hsa-miR-548aa, hsa-miR-548ag, hsa-miR-548ai,
hsa-miR-548ap-3p, hsa-miR-548as-3p, hsa-miR-548at-3p, hsa-miR-548ay-3p, hsa-miR-548b-3p, hsa-miR-548ba, hsa-miR-548m, hsa-miR-548t-3p, hsa-miR-551a, hsa-miR-551b-3p, hsa-miR-5696, hsa-miR-570-5p, hsa-miR-5704, hsa-miR-579-3p, hsa-miR-582-3p, hsa-miR-582-5p, hsa-miR-589-3p, hsa-miR-590-3p, hsa-miR-603, hsa-miR-6083, hsa-miR-615-5p, hsa-miR-627-3p, hsa-miR-640, hsa-miR-642a-3p, hsa-miR-642a-5p,
hsa-miR-642b-3p, hsa-miR-651-3p, hsa-miR-655-3p, hsa-miR-664b-3p, hsa-miR-6722-5p, hsa-miR-6728-3p, hsa-miR-6732-5p, hsa-miR-6734-5p, hsa-miR-6738-3p, hsa-miR-6738-5p, hsa-miR-6739-3p, hsa-miR-6746-5p, hsa-miR-6752-3p, hsa-miR-6754-3p, hsa-miR-6758-3p, hsa-miR-6760-3p, hsa-miR-6769b-3p, hsa-miR-6771-5p, hsa-miR-6778-3p, hsa-miR-6781-3p, hsa-miR-6783-5p, hsa-miR-6791-3p, hsa-miR-6798-5p, hsa-miR-6799-3p, hsa-miR-6799-5p,
hsa-miR-6807-5p, hsa-miR-6829-3p, hsa-miR-6831-5p, hsa-miR-6835-3p, hsa-miR-6836-3p, hsa-miR-6851-5p, hsa-miR-6853-3p, hsa-miR-6868-3p, hsa-miR-6892-3p, hsa-miR-762, hsa-miR-764, hsa-miR-767-5p, hsa-miR-769-3p, hsa-miR-7850-5p, hsa-miR-7976, hsa-miR-8064, hsa-miR-8084, hsa-miR-8485, hsa-miR-874-3p, hsa-miR-93-5p, hsa-miR-98-5p
